Dmel\CG8248 (uncharacterized protein)
Drosophila melanogaster, TFLink, small- and large-scale evidence

Targets (1):
- aurA (aurora A)
